Organism: Mus musculus
Source: Enrichr
Each entry lists genes associated with a phenotype.

En1, Hr, Lrp4, Msx2, Dsg4, Foxn1 (MP:0000580 deformed nails)
Hr, Msx2, Egfr, L1cam (MP:0000583 long toenails)
Arsb, Npr2, Lrig1, Ptch1, Gusb, Fgf3, Hoxb13, Papss2 (MP:0000588 thick tail)
Col1a1, Irs1, Crh, Trip13, Relb (MP:0000589 thin tail)
Ikbkb, Pkd1, Jun, Rb1cc1 (MP:0000608 dissociated hepatocytes)
Lef1, Cyp27b1, Hr, Nrg3, Tbx3, TP63 (MP:0000629 absent mammary gland)
Rb1, Apc, Cdh3, Cav1, Brca1, Hras, Sirt2 (MP:0000630 mammary gland hyperplasia)
Cacnb4, Cdkn2c, Cyp11b1, Prl, Drd2 (MP:0000635 pituitary gland hyperplasia)
Cdkn2c, Tcf7l2, Thrb, Prl, Drd2, Tle5, Men1 (MP:0000636 enlarged pituitary gland)
Acd, Crhr1, Mc2r (MP:0000640 adrenal gland hypoplasia)
Cyp27a1, Drd2, Nr3c1 (MP:0000646 enlarged adrenocortical cells)
Dlg4, Traf6, Gjb6, Hr, Pex3, Dsg4, Cst6, Tm9sf4 (MP:0000647 abnormal sebaceous gland morphology)
Kiss1, Gnrh1, Robo1 (MP:0000653 abnormal sex gland morphology)
Tmprss11a, Akap12, Pten, Scrib, Wdr77 (MP:0000659 prostate gland hyperplasia)
Plag1, Nog, Nkx3-1, Hoxa13 (MP:0000661 small prostate gland ventral lobe)
Hoxa10, Lhcgr, Srd5a2, Ahr, Fkbp4 (MP:0000664 small prostate gland anterior lobe)
Fem1b, Hoxa13, Fgfr2 (MP:0000666 decreased prostate gland duct number)
Igf2r, CYP4A11, Cidea, Drd3 (MP:0000676 abnormal body water content)
Gcm2, Tbx1, Eya1, Pax9, Hoxa3, Chrd, Hoxa1, Vegfa (MP:0000680 absent parathyroid glands)
Zap70, Cd8a, Itpkb, Tap2, Lig4, Tap1, B2m, Lat (MP:0000727 absent CD8-positive, alpha-beta T cells)
Dusp6, Gjd4, Cav2, Myod1, Sox15, Dmd, Trim32 (MP:0000730 increased satellite cell number)
Ski, Myog, Six1, Igf1, Pitx1, Samd4, Fgfrl1 (MP:0000734 muscle hypoplasia)
Clip3, Ryr1, Cacna1s, Nbea, Atp1a1 (MP:0000738 impaired muscle contractility)
Btd, Uchl1, Pex10, Pmp22, Atp1b2, Nkx6-1, Lbx1, Clcn1 (MP:0000756 forelimb paralysis)
Krt6a, Krt16, Krt36, Egfr (MP:0000763 abnormal filiform papillae morphology)
Fbxw8, Kcna1, Hmga2, Dyrk1a, Efna5, Plcb1 (MP:0000771 abnormal brain size)
Gbx2, Unc5c, Tal2, Wnt1, Gli3 (MP:0000776 abnormal inferior colliculus morphology)
Suz12, Unc5c, En1 (MP:0000777 increased inferior colliculus size)
Mycn, Dmrta2, Intu, Mdm4, Pax6, Lias (MP:0000785 telencephalon hypoplasia)
Smarca1, Cux2, Dmrta2, Cd81, Fgf2, Eml1 (MP:0000789 thickened cerebral cortex)
Arhgap33, Map1b, Chd7, Atp7b (MP:0000794 abnormal parietal lobe morphology)
Rb1, Fes, Manba, Chd7, Wnt1, Fgf2, Atp7b, Sod2 (MP:0000798 abnormal frontal lobe morphology)
Arhgap33, Tenm2, Foxg1, Ppt1, Braf (MP:0000805 abnormal visual cortex morphology)
Emx2, Nfib, Dmrta2, Lhx5 (MP:0000814 absent dentate gyrus)
Emx2, Manba, Plxna3, Mt3, Tuba1a, Atp7a, Zbtb20 (MP:0000815 abnormal Ammon gyrus morphology)
Col18a1, Rb1, Tmem67, Nek1, Gdf7, Zfp423 (MP:0000829 dilated fourth ventricle)
Vangl2, Gmfb, Kat2a, Hand1, Ebf1, Otx2, Wnt1 (MP:0000847 abnormal metencephalon morphology)
Reln, Nfib, Dab1, Plxnb2, Lmnb2, Atoh1 (MP:0000853 absent cerebellar foliation)
Grin2b, Gap43, Adcy1, Rims1, Bhlhe22, Pantr2 (MP:0000861 disorganized barrel cortex)
Tmem67, Zic4, Cacna2d2, Zic1, Zfp423, L1cam, Mks1 (MP:0000866 cerebellum vermis hypoplasia)

Collection: MGI Mammalian Phenotype 2017
